Compound: Ticarpen
Species: Homo sapiens
Database: DSigDB
Evidence: text mining of abstracts

Genes named with it (1):
- KSR1 (kinase suppressor of ras 1): PMID 23464928, 22262949, 21166980, 24399995, 23517211, 23107506
